Organism: Homo sapiens
Source: Harmonizome dataset GeneRIF Biological Term Annotations
Set type: biological term
Association: gene-biological term associations from literature-supported statements describing functions of genes
Measurement: association by literature curation

Genes (20):
- ADH1A (alcohol dehydrogenase 1A (class I), alpha polypeptide)
- AKT1 (AKT serine/threonine kinase 1)
- ATF6 (activating transcription factor 6)
- CENPA (centromere protein A)
- DDIT3 (DNA damage inducible transcript 3)
- ERCC1 (ERCC excision repair 1, endonuclease non-catalytic subunit)
- GGH (gamma-glutamyl hydrolase)
- HSPA5 (heat shock protein family A (Hsp70) member 5)
- MAPK14 (mitogen-activated protein kinase 14)
- MAPK8 (mitogen-activated protein kinase 8)
- MIR221 (microRNA 221)
- MKI67 (marker of proliferation Ki-67)
- NACA (nascent polypeptide associated complex subunit alpha)
- NHERF1 (NHERF family PDZ scaffold protein 1)
- SNCA (synuclein alpha)
- STAT3 (signal transducer and activator of transcription 3)
- TGFB1 (transforming growth factor beta 1)
- TP63 (tumor protein p63)
- XBP1 (X-box binding protein 1)
- XRCC1 (X-ray repair cross complementing 1)

Gene list: nac
A heterodimeric protein complex that can reversibly bind to ribosomes, and is located in direct proximity to newly synthesized polypeptide chains as they emerge from the ribosome. (Gene Ontology, GO_0005854)
